Irf8 (interferon regulatory factor 8) (part 3 of 4)
Mus musculus, TFLink, small- and large-scale evidence

Targets, continued:
Mms19, Mms22l, Mmut, Mnat1, Mnd1, Mndal, Mns1, Mnt, Moap1, Mob1a, Mob1b, Mob2, Mob3a, Mob3b, Mob3c, Mob4, Mocos, Mocs1, Mocs2, Mocs3, Mog, Mogat1, Mogat2, Mogs, Mok,
Mon1a, Mon1b, Mon2, Morc2a, Morc3, Morf4l2, Morn1, Morn2, Morn3, Morn5, Mosmo, Mospd3, Mov10, Mpc1, Mpc2, Mpdu1, Mpdz, Mpg, Mphosph10, Mphosph6, Mphosph8, Mphosph9, Mpi, Mplkip, Mpnd,
Mpo, Mpp7, Mppe1, Mpped2, Mprip, Mpst, Mpv17, Mpv17l, Mpv17l2, Mpz, Mpzl1, Mpzl3, Mr1, Mrc1, Mre11a, Mreg, Mrfap1, Mrgbp, Mrgprb1, Mri1, Mrm1, Mrm2, Mrm3, Mrnip, Mro,
Mroh1, Mroh2a, Mroh8, Mrpl1, Mrpl10, Mrpl11, Mrpl12, Mrpl13, Mrpl14, Mrpl15, Mrpl16, Mrpl17, Mrpl18, Mrpl19, Mrpl2, Mrpl20, Mrpl21, Mrpl22, Mrpl24, Mrpl27, Mrpl28, Mrpl3, Mrpl30, Mrpl32, Mrpl33,
Mrpl34, Mrpl35, Mrpl36, Mrpl37, Mrpl38, Mrpl39, Mrpl4, Mrpl40, Mrpl41, Mrpl42, Mrpl43, Mrpl44, Mrpl45, Mrpl46, Mrpl47, Mrpl48, Mrpl49, Mrpl50, Mrpl51, Mrpl52, Mrpl53, Mrpl54, Mrpl55, Mrpl57, Mrpl58,
Mrpl9, Mrps10, Mrps11, Mrps12, Mrps14, Mrps15, Mrps16, Mrps17, Mrps18a, Mrps18b, Mrps18c, Mrps2, Mrps21, Mrps22, Mrps23, Mrps24, Mrps25, Mrps26, Mrps27, Mrps28, Mrps30, Mrps31, Mrps33, Mrps34, Mrps35,
Mrps5, Mrps6, Mrps7, Mrps9, Mrrf, Mrs2, Mrtfa, Mrtfb, Mrto4, Ms4a1, Ms4a12, Ms4a14, Ms4a15, Ms4a18, Ms4a19, Ms4a20, Ms4a3, Ms4a4a, Ms4a4b, Ms4a4c, Ms4a6b, Ms4a6c, Ms4a6d, Ms4a7, Msantd1,
Msantd2, Msantd4, Msgn1, Msh2, Msh3, Msh4, Msh5, Msh6, Msi1, Msi2, Msl1, Msl2, Msl3, Msl3l2, Msln, Msmb, Msmo1, Msn, Msr1, Msrb1, Msrb2, Msrb3, Mst1, Msto1, Mt-Cyb,
Mt1, Mt2, Mt3, Mta2, Mta3, Mtap, Mtarc1, Mtarc2, Mtbp, Mtch1, Mtch2, Mtcl1, Mtco1, Mtco2, Mtcp1, Mtdh, Mterf1a, Mterf1b, Mterf2, Mterf3, Mterf4, Mtf1, Mtf2, Mtfmt, Mtfp1,
Mtfr1, Mtfr1l, Mtfr2, Mtg1, Mtg2, Mthfd1, Mthfd1l, Mthfd2, Mthfd2l, Mthfr, Mthfs, Mthfsd, Mtif2, Mtif3, Mtln, Mtm1, Mtmr1, Mtmr10, Mtmr11, Mtmr12, Mtmr14, Mtmr2, Mtmr3, Mtmr4, Mtmr6,
Mtmr9, Mtnap1, Mtnd1, Mtnd2, Mtnd3, Mtnd4, Mtnd4l, Mtnd5, Mtnd6, Mto1, Mtor, Mtpap, Mtpn, Mtr, Mtres1, Mtrex, Mtrf1, Mtrf1l, Mtrr, Mtss1, Mttp, Mtus1, Mtx1, Mtx2, Mtx3,
Muc1, Muc17, Muc19, Muc21, Muc4, Mul1, Mup5, Mus81, Mutyh, Mvb12a, Mvb12b, Mvk, Mvp, Mx1, Mx2, Mxd1, Mxd3, Mxd4, Mxi1, Myadm, Myadml2, Mybbp1a, Mybl2, Mybpc1, Mybpc3,
Myc, Mycbp, Mycbp2, Mycl, Mycn, Myd88, Mydgf, Myef2, Myg1, Myh10, Myh14, Myh7b, Myh8, Myh9, Myl1, Myl10, Myl12a, Myl12b, Myl2, Myl3, Myl4, Myl6, Myl6b, Mylip, Mynn,
Myo10, Myo15b, Myo18a, Myo19, Myo1b, Myo1c, Myo1d, Myo1e, Myo1f, Myo1g, Myo1h, Myo5a, Myo5b, Myo6, Myo7a, Myo9a, Myo9b, Myof, Myom1, Myom3, Myorg, Myoz1, Myoz3, Mysm1, Myt1,
Myt1l, Myzap, Mzb1, Mzf1, Mzt1, Mzt2, N4bp2, N4bp2l1, N4bp2l2, N4bp3, Naa10, Naa12, Naa15, Naa16, Naa20, Naa25, Naa30, Naa35, Naa38, Naa40, Naa50, Naa60, Naa80, Naaa, Naalad2,
Nab1, Nab2, Nabp1, Nabp2, Naca, Nacc1, Nacc2, Nadk, Nadk2, Nadsyn1, Nae1, Naf1, Naga, Nagk, Naglu, Nagpa, Naif1, Naip2, Naip5, Naip6, Nampt, Nanos2, Nanp, Nans, Nap1l1,
Nap1l2, Nap1l3, Nap1l4, Napa, Napepld, Napg, Naprt, Napsa, Narf, Nars1, Nars2, Nasp, Nat1, Nat10, Nat2, Nat8f1, Nat8f4, Nat9, Natd1, Nav1, Nav2, Nav3, Naxd, Naxe, Nbas,
Nbdy, Nbea, Nbeal1, Nbeal2, Nbn, Nbr1, Ncald, Ncapd2, Ncapg, Ncapg2, Ncaph, Ncaph2, Ncbp1, Ncbp2, Ncbp2as2, Ncbp3, Nccrp1, Ncdn, Nceh1, Ncf1, Ncf2, Ncf4, Nck1, Nck2, Nckap1,
Nckap1l, Nckap5, Nckap5l, Nckipsd, Ncln, Ncoa2, Ncoa4, Ncoa5, Ncoa6, Ncoa7, Ncor2, Ncs1, Ncstn, Ndc1, Ndc80, Nde1, Ndel1, Ndfip1, Ndfip2, Ndor1, Ndrg1, Ndrg3, Ndufa10, Ndufa11, Ndufa12,
Ndufa13, Ndufa2, Ndufa3, Ndufa5, Ndufa6, Ndufa7, Ndufa8, Ndufa9, Ndufab1, Ndufaf1, Ndufaf2, Ndufaf3, Ndufaf4, Ndufaf5, Ndufaf6, Ndufaf7, Ndufaf8, Ndufb10, Ndufb2, Ndufb3, Ndufb5, Ndufb6, Ndufb7, Ndufb8, Ndufb9,
Ndufc1, Ndufc2, Ndufs1, Ndufs2, Ndufs3, Ndufs4, Ndufs5, Ndufs6, Ndufs7, Ndufs8, Ndufv1, Ndufv2, Ndufv3, Neb, Nebl, Necab1, Necab2, Necab3, Necap1, Necap2, Nectin1, Nectin2, Nectin3, Nectin4, Nedd1,
Nedd4, Nedd4l, Nedd8, Nedd9, Negr1, Neil1, Nek1, Nek10, Nek11, Nek2, Nek3, Nek4, Nek6, Nek7, Nek8, Nek9, Nelfa, Nelfb, Nelfe, Nemf, Nemp1, Nemp2, Nenf, Net1, Neu1,
Neu2, Neu3, Neurl1a, Neurl2, Neurl3, Neurl4, Neurod1, Neurog3, Nexn, Nf1, Nf2, Nfam1, Nfat5, Nfatc2, Nfatc2ip, Nfatc3, Nfe2l1, Nfe2l2, Nfe2l3, Nfia, Nfib, Nfic, Nfil3, Nfkb1, Nfkb2,
Nfkbia, Nfkbib, Nfkbid, Nfkbie, Nfkbil1, Nfkbiz, Nfrkb, Nfs1, Nfu1, Nfx1, Nfxl1, Nfya, Nfyb, Nfyc, Ngdn, Ngf, Ngly1, Ngrn, Nherf1, Nherf2, Nhlrc1, Nhlrc2, Nhlrc3, Nhp2, Nhsl1,
Nhsl2, Niban1, Niban2, Niban3, Nicn1, Nid2, Nif3l1, Nifk, Nin, Ninj1, Ninj2, Ninl, Nip7, Nipa2, Nipal3, Nipbl, Nipsnap2, Nipsnap3a, Nipsnap3b, Nisch, Nit1, Nit2, Nkap, Nkapd1, Nkapl,
Nkd1, Nkiras1, Nkiras2, Nkrf, Nktr, Nkx1-1, Nkx2-1, Nkx2-2, Nkx2-3, Nkx2-6, Nkx3-2, Nle1, Nlgn1, Nlgn2, Nlgn3, Nlk, Nln, Nlrc4, Nlrc5, Nlrp10, Nlrp12, Nlrp1a, Nlrp1b, Nlrp3, Nlrp4a,
Nlrp5, Nlrp9a, Nlrx1, Nmb, Nmbr, Nmd3, Nme1, Nme2, Nme3, Nme4, Nme6, Nme7, Nme8, Nmi, Nmnat1, Nmnat2, Nmnat3, Nmral1, Nmrk1, Nmt1, Nmt2, Nnt, Noa1, Noazfp, Nob1,
Noc2l, Noc3l, Noc4l, Noct, Nod1, Nod2, Nol10, Nol11, Nol12, Nol4, Nol4l, Nol6, Nol7, Nol8, Nol9, Nolc1, Nom1, Nomo1, Nono, Nop10, Nop14, Nop16, Nop2, Nop53, Nop56,
Nop58, Nop9, Nopchap1, Nos1, Nos1ap, Nos2, Nosip, Nostrin, Notch1, Notch4, Notum, Nox1, Noxa1, Noxo1, Noxred1, Npas2, Npat, Npc1, Npc1l1, Npc2, Npdc1, Npepps, Npff, Nphp1, Nphp3,
Nphp4, Nphs1, Npl, Nploc4, Npm1, Npm3, Npr1, Nprl2, Nprl3, Npsr1, Nptn, Nptxr, Npw, Npy4r, Nqo2, Nr0b2, Nr1d1, Nr1d2, Nr1h2, Nr1h3, Nr1h4, Nr1i3, Nr2c1, Nr2c2, Nr2c2ap,
Nr2f1, Nr2f6, Nr3c2, Nr4a1, Nr4a2, Nr4a3, Nr6a1, Nrarp, Nras, Nrbp1, Nrdc, Nrde2, Nrf1, Nrg1, Nrg2, Nrg4, Nrip1, Nrm, Nrp1, Nrp2, Nrros, Nrsn1, Nrxn1, Nrxn2, Nrxn3,
Nsa2, Nsd1, Nsd2, Nsd3, Nsdhl, Nsf, Nsfl1c, Nsg2, Nsl1, Nsmaf, Nsmce1, Nsmce2, Nsmce3, Nsmce4a, Nsmf, Nsrp1, Nsun2, Nsun3, Nsun4, Nsun5, Nsun6, Nsun7, Nt5c, Nt5c2, Nt5c3,
Nt5c3b, Nt5dc1, Nt5dc3, Nt5e, Nt5m, Ntan1, Ntaq1, Nthl1, Ntm, Ntmt1, Ntn3, Ntng2, Ntpcr, Ntrk3, Ntsr1, Nuak1, Nuak2, Nub1, Nubp1, Nubp2, Nubpl, Nucb1, Nucb2, Nucks1, Nucleolin,
Nudc, Nudcd1, Nudcd3, Nudt1, Nudt12, Nudt13, Nudt14, Nudt16, Nudt16l1, Nudt17, Nudt18, Nudt19, Nudt2, Nudt21, Nudt22, Nudt3, Nudt4, Nudt5, Nudt6, Nudt7, Nudt8, Nudt9, Nuf2, Nufip1, Nufip2,
Nuggc, Numb, Numbl, Nup107, Nup133, Nup153, Nup155, Nup160, Nup188, Nup205, Nup210, Nup214, Nup35, Nup37, Nup42, Nup43, Nup50, Nup54, Nup58, Nup85, Nup88, Nup93, Nupr1, Nupr2, Nus1,
Nusap1, Nutf2, Nutm1, Nvl, Nwd1, Nxf1, Nxn, Nxpe3, Nxpe5, Nxph1, Nxt1, Nxt2, Nyap1, Oacyl, Oaf, Oard1, Oas1a, Oas1b, Oas1c, Oas1e, Oas1g, Oas2, Oas3, Oasl1, Oasl2,
Oat, Oaz1, Oaz2, Obi1, Obsl1, Ocel1, Ociad1, Ociad2, Ocln, Ocstamp, Odad1, Odad3, Odad4, Odc1, Odf2, Odf2l, Odr4, Ofd1, Oga, Ogdh, Ogfod1, Ogfod2, Ogfod3, Ogfr, Ogfrl1,
Ogg1, Ogt, Oip5, Oit3, Ola1, Olfm1, Olfml2b, Olfml3, Olig1, Olig2, Olr1, Oma1, Omp, Onecut1, Onecut3, Oosp1, Opa1, Opa3, Opcml, Ophn1, Oplah, Opn1sw, Opn3, Oprd1, Oprk1,
Oprm1, Optn, Or10a4, Or10aa1, Or10aa3, Or10ak14, Or10ak7, Or10am5, Or10d5j, Or10g1b, Or10j5, Or10n1, Or10q1b, Or10s1, Or10v9, Or11g1, Or11i1, Or12e8, Or12j3, Or12j5, Or13ae2, Or13c25, Or13p4, Or14c41, Or1ak2,
Or1r1, Or2b28, Or2b7, Or2d2b, Or2d4, Or2m12, Or2n1d, Or2o1, Or2q1, Or2t43, Or2v1, Or2w1, Or2w1b, Or2w2, Or2w6, Or3a1c, Or3a1d, Or4a47, Or4a71, Or4a74, Or4a77, Or4a81, Or4c1, Or4c10b, Or4c12,
Or4d2, Or4e1, Or4f52, Or4q3, Or4s2, Or51a10, Or51f23, Or51h1, Or51h5, Or51i2, Or51q1c, Or51r1, Or51t4, Or52ab4, Or52ab7, Or52b3, Or52e5, Or52e8, Or52h7, Or52p1, Or52r1, Or56a41, Or56b1b, Or5ac20, Or5ac23,
Or5ac24, Or5ac25, Or5af1, Or5ak25, Or5al1, Or5ap2, Or5b111, Or5d41, Or5d47, Or5e1, Or5h26, Or5k16, Or5p50, Or5p51, Or5p6, Or5p80, Or5v1, Or5w16, Or6b9, Or6c1, Or6c3, Or6c33, Or6c75, Or6e1, Or6k2,
Or6k6, Or6n1, Or7e170, Or7g12, Or7g18, Or7g25, Or7g35, Or8b101, Or8b35, Or8b36, Or8b3b, Or8b55, Or8d2, Or8d23, Or8d6, Or8g4, Or8g50, Or8k20, Or8k21, Or9g8, Or9q1, Or9r7, Orai1, Orai2, Orai3,
Orc1, Orc2, Orc3, Orc4, Orc5, Orc6, Orm1, Orm2, Ormdl1, Ormdl2, Ormdl3, Os9, Osbp, Osbp2, Osbpl10, Osbpl11, Osbpl1a, Osbpl2, Osbpl3, Osbpl5, Osbpl7, Osbpl8, Osbpl9, Oscp1, Oser1,
Osgep, Osgepl1, Osgin1, Osgin2, Osm, Ost4, Ostc, Ostf1, Ostm1, Otop1, Otos, Otub1, Otud1, Otud3, Otud4, Otud5, Otud6b, Otud7b, Otulin, Otulinl, Otx1, Ovca2, Ovgp1, Ovol3, Oxa1l,
Oxct1, Oxld1, Oxnad1, Oxr1, Oxsm, Oxsr1, P2rx4, P2rx5, P2rx6, P2rx7, P2ry10, P2ry10b, P2ry12, P2ry13, P2ry14, P2ry2, P2ry6, P3h1, P3h3, P4ha1, P4ha2, P4ha3, P4hb, P4htm, Pa2g4,
Pabir1, Pabpc1, Pabpc1l, Pabpc4, Pabpc4l, Pabpn1, Pacc1, Pacrg, Pacrgl, Pacs1, Pacs2, Pacsin2, Pacsin3, Padi2, Padi4, Paf1, Pafah1b1, Pafah1b2, Pafah1b3, Pafah2, Pag1, Pagr1a, Pagr1b, Paics, Paip1,
Paip2, Paip2b, Pak1, Pak1ip1, Pak2, Pak3, Pak4, Pak6, Pakap, Palb2, Pald1, Palld, Palm, Pals1, Pals2, Pam, Pam16, Pan2, Pan3, Pank1, Pank2, Pank3, Pank4, Panx1, Panx2,
Paox, Papln, Papola, Papolg, Papss1, Papss2, Paqr4, Paqr5, Paqr7, Paqr8, Pard3, Pard3b, Pard6a, Pard6b, Pard6g, Parg, Park7, Parl, Parn, Parp10, Parp11, Parp12, Parp14, Parp16, Parp2,
Parp3, Parp4, Parp6, Parp8, Parp9, Parpbp, Pars2, Parvb, Parvg, Pask, Pate2, Pate4, Patj, Patl1, Patz1, Pawr, Pax2, Pax5, Pax6, Pax8, Pax9, Paxbp1, Paxip1, Paxx, Pbdc1,
Pbk, Pbld1, Pbld2, Pbrm1, Pbx1, Pbx2, Pbx3, Pbx4, Pbxip1, Pcare, Pcbp1, Pcbp2, Pcbp3, Pcbp4, Pcca, Pccb, Pcdh1, Pcdh15, Pcdh19, Pcdh7, Pcdha6, Pcdha8, Pcdhb2, Pcdhga11, Pcdhga12,
Pcdhgc3, Pcdhgc4, Pced1a, Pcf11, Pcgf1, Pcgf2, Pcgf3, Pcgf5, Pcid2, Pcif1, Pck2, Pclaf, Pcm1, Pcmt1, Pcmtd1, Pcmtd2, Pcna, Pcnp, Pcnt, Pcnx2, Pcnx3, Pcnx4, Pcolce, Pcsk2, Pcsk6,
Pcsk7, Pctp, Pcx, Pcyox1, Pcyox1l, Pcyt1a, Pcyt2, Pdap1, Pdcd10, Pdcd11, Pdcd1lg2, Pdcd2, Pdcd2l, Pdcd4, Pdcd5, Pdcd6, Pdcd6ip, Pdcd7, Pdcl, Pdcl3, Pde10a, Pde11a, Pde12, Pde3b, Pde4a,
Pde4b, Pde4c, Pde4d, Pde4dip, Pde5a, Pde6a, Pde6b, Pde6d, Pde7a, Pde7b, Pde8a, Pde8b, Pde9a, Pdf, Pdgfa, Pdgfb, Pdgfc, Pdgfra, Pdha1, Pdhb, Pdhx, Pdia2, Pdia3, Pdia4, Pdia5,
Pdia6, Pdik1l, Pdk1, Pdk2, Pdk3, Pdlim2, Pdlim5, Pdlim7, Pdp1, Pdp2, Pdpk1, Pdrg1, Pds5a, Pds5b, Pdss1, Pdss2, Pdxdc1, Pdxk, Pdxp, Pdyn, Pdzd11, Pdzd2, Pdzd4, Pdzd7, Pdzd8,
Pdzd9, Pdzk1ip1, Pdzph1, Pea15a, Peak1, Pear1, Pebp1, Pecam1, Pecr, Peds1, Pef1, Peg10, Peg12, Peli1, Peli3, Pelo, Pelp1, Pemt, Pepd, Pepf, Per1, Per2, Per3, Pes1, Pet100,
Pet117, Pex1, Pex10, Pex11a, Pex11b, Pex11g, Pex12, Pex13, Pex14, Pex16, Pex19, Pex26, Pex3, Pex5, Pex6, Pex7, Pf4, Pfas, Pfdn1, Pfdn2, Pfdn4, Pfdn5, Pfkfb1, Pfkfb2, Pfkfb3,
Pfkfb4, Pfkl, Pfkm, Pfkp, Pfn1, Pfn4, Pfpl, Pgam1, Pgam5, Pgap1, Pgap2, Pgap3, Pgap6, Pgbd1, Pgbd5, Pgd, Pgf, Pgghg, Pggt1b, Pgk1, Pgls, Pgm1, Pgm2, Pgm2l1, Pgm3,
Pgp, Pgpep1, Pgrmc1, Pgrmc2, Pgs1, Phactr1, Phactr2, Phactr4, Phax, Phb1, Phb2, Phc2, Phc3, Pheta1, Pheta2, Phf1, Phf10, Phf11, Phf11a, Phf11b, Phf12, Phf13, Phf14, Phf19, Phf2,
Phf20, Phf20l1, Phf21a, Phf21b, Phf23, Phf3, Phf5a, Phf6, Phf7, Phf8, Phgdh, Phgr1, Phip, Phka1, Phka2, Phkb, Phkg1, Phkg2, Phlda1, Phlda3, Phldb1, Phldb2, Phlpp1, Phospho1, Phospho2,
Phpt1, Phrf1, Phtf1, Phtf2, Phxr2, Phxr4, Phyh, Phyhd1, Phykpl, Pi16, Pi4k2a, Pi4k2b, Pi4ka, Pi4kb, Pianp, Pias1, Pias2, Pias3, Pias4, Picalm, Pick1, Pid1, Pidd1, Pierce2, Piezo1,
Piezo2, Pif1, Pigb, Pigc, Pigf, Pigg, Pigk, Pigl, Pigm, Pign, Pigo, Pigp, Pigq, Pigs, Pigt, Pigu, Pigv, Pigw, Pigx, Pigyl, Pigz, Pih1d1, Pih1d2, Pik3ap1, Pik3c2a,
Pik3c3, Pik3ca, Pik3cb, Pik3cd, Pik3cg, Pik3ip1, Pik3r1, Pik3r2, Pik3r3, Pik3r4, Pik3r5, Pik3r6, Pikfyve, Pilra, Pilrb1, Pilrb2, Pim2, Pim3, Pimreg, Pin1, Pin1rt1, Pin4, Pink1, Pinlyp, Pinx1,
Pip4k2a, Pip4k2b, Pip4k2c, Pip4p1, Pip4p2, Pip5k1a, Pip5k1b, Pip5k1c, Pip5kl1, Pipox, Pira13, Pirb, Pisd, Pithd1, Pitpna, Pitpnb, Pitpnc1, Pitpnm1, Pitpnm2, Pitpnm3, Pitrm1, Pitx3, Piwil4, Pja2, Pjvk,
Pkd1, Pkd1l2, Pkd2l2, Pkdcc, Pkia, Pkib, Pkig, Pkm, Pkmyt1, Pkn1, Pkn2, Pkn3, Pknox1, Pkp1, Pkp2, Pkp4, Pla1a, Pla2g12a, Pla2g15, Pla2g2a, Pla2g2f, Pla2g4a, Pla2g4b, Pla2g5, Pla2g6,
Pla2r1, Plaa, Plac8, Plag1, Plagl1, Plagl2, Plat, Platr25, Plau, Plaur, Plbd1, Plbd2, Plcb1, Plcb2, Plcb3, Plcb4, Plcd3, Plcd4, Plcg1, Plcg2, Plch2, Plcl2, Plcxd1, Plcxd2, Plcz1,
Pld1, Pld2, Pld3, Pld4, Plec, Plek, Plekha1, Plekha2, Plekha3, Plekha4, Plekha6, Plekha7, Plekha8, Plekhb2, Plekhd1, Plekhf1, Plekhf2, Plekhg1, Plekhg2, Plekhg3, Plekhg5, Plekhh1, Plekhh2, Plekhh3, Plekhj1,
Plekhm1, Plekhm2, Plekhm3, Plekho1, Plekho2, Plekhs1, Plet1, Plgrkt, Plin1, Plin2, Plin3, Plk1, Plk2, Plk3, Plk4, Plod1, Plod3, Plpbp, Plpp1, Plpp2, Plpp5, Plpp6, Plppr3, Plrg1, Pls1,
Pls3, Plscr1, Plscr2, Plscr3, Plscr4, Pltp, Plvap, Plxdc2, Plxna2, Plxna3, Plxna4, Plxnb1, Plxnb2, Plxnb3, Plxnc1, Plxnd1, Pmaip1, Pmel, Pmepa1, Pmf1, Pml, Pmm1, Pmm2, Pmp22, Pmpca,
Pmpcb, Pms1, Pms2, Pmvk, Pnisr, Pnkd, Pnkp, Pnn, Pno1, Pnp, Pnp2, Pnpla2, Pnpla7, Pnpla8, Pnpo, Pnpt1, Pnrc1, Pnrc2, Poc1a, Poc1b, Poc5, Podnl1, Podxl2, Pofut1, Pofut2,
Pofut4, Pogk, Poglut1, Poglut2, Pogz, Pola1, Pola2, Polb, Pold1, Pold2, Pold3, Pold4, Poldip2, Poldip3, Pole, Pole2, Pole3, Pole4, Polg, Polg2, Polh, Poli, Polk, Poll, Polm,
Poln, Polq, Polr1a, Polr1b, Polr1c, Polr1d, Polr1e, Polr1f, Polr1g, Polr1h, Polr1has, Polr2a, Polr2b, Polr2d, Polr2e, Polr2f, Polr2g, Polr2h, Polr2i, Polr2j, Polr2k, Polr2l, Polr2m, Polr3a, Polr3b,
Polr3c, Polr3d, Polr3e, Polr3f, Polr3g, Polr3gl, Polr3h, Polr3k, Polrmt, Pom121, Pomgnt1, Pomk, Pomp, Pomt1, Pomt2, Pon2, Pon3, Pop1, Pop4, Pop5, Pop7, Popdc2, Popdc3, Por, Pot1a,
Pot1b, Pou2af1, Pou2f1, Pou2f2, Pou5f1, Pou6f2, Ppa1, Ppa2, Ppan, Ppara, Ppard, Ppat, Ppbp, Ppcdc, Ppcs, Ppdpf, Ppef1, Ppef2, Ppfia1, Ppfia3, Ppfia4, Ppfibp1, Ppfibp2, Pphln1, Ppia,
Ppib, Ppid, Ppie, Ppif, Ppig, Ppih, Ppil1, Ppil2, Ppil3, Ppil4, Ppil6, Ppip5k1, Ppip5k2, Ppm1a, Ppm1b, Ppm1d, Ppm1e, Ppm1f, Ppm1g, Ppm1h, Ppm1j, Ppm1k, Ppm1l, Ppm1m, Ppme1,
Ppox, Ppp1ca, Ppp1cb, Ppp1cc, Ppp1r10, Ppp1r11, Ppp1r12a, Ppp1r12b, Ppp1r12c, Ppp1r13b, Ppp1r13l, Ppp1r14a, Ppp1r14b, Ppp1r15a, Ppp1r15b, Ppp1r16a, Ppp1r16b, Ppp1r18, Ppp1r1b, Ppp1r1c, Ppp1r2, Ppp1r21, Ppp1r35, Ppp1r36, Ppp1r37,
Ppp1r3d, Ppp1r3e, Ppp1r3f, Ppp1r42, Ppp1r7, Ppp1r8, Ppp1r9a, Ppp1r9b, Ppp2ca, Ppp2cb, Ppp2r1a, Ppp2r1b, Ppp2r2d, Ppp2r3a, Ppp2r3c, Ppp2r3d, Ppp2r5a, Ppp2r5b, Ppp2r5c, Ppp2r5d, Ppp2r5e, Ppp3ca, Ppp3cb, Ppp3cc, Ppp3r1,
Ppp4c, Ppp4r1, Ppp4r2, Ppp4r3a, Ppp4r3b, Ppp5c, Ppp6c, Ppp6r1, Ppp6r3, Pprc1, Ppt1, Ppt2, Pptc7, Ppwd1, Ppy, Pqbp1, Pradc1, Praf2, Prag1, Pram1, Pramel12, Pramel23, Prb1a, Prc1, Prcc,
Prcp, Prdm1, Prdm10, Prdm11, Prdm13, Prdm15, Prdm2, Prdm4, Prdm5, Prdm8, Prdm9, Prdx1, Prdx2, Prdx3, Prdx4, Prdx5, Prdx6, Prdx6b, Preb, Prelid1, Prelid2, Prelid3a, Prelid3b, Prep, Prepl,
Prex1, Prg3, Prickle1, Prickle2, Prickle3, Prickle4, Prim2, Primpol, Prkaa1, Prkaa2, Prkab1, Prkab2, Prkaca, Prkacb, Prkag1, Prkag2, Prkag3, Prkar1a, Prkar1b, Prkar2a, Prkar2b, Prkca, Prkcb, Prkcd, Prkce,
Prkcg, Prkch, Prkci, Prkcq, Prkcsh, Prkcz, Prkd2, Prkd3, Prkdc, Prkg1, Prkg2, Prkn, Prkra, Prkrip1, Prkx, Prl6a1, Prmt2, Prmt3, Prmt5, Prmt6, Prmt7, Prmt8, Prmt9, Prn, Prnp,
Prob1, Proca1, Procr, Prodh, Prodh2, Prorp, Prorsd1, Pros1, Proser1, Proser3, Prox2, Prpf18, Prpf19, Prpf3, Prpf31, Prpf38a, Prpf38b, Prpf39, Prpf4, Prpf40a, Prpf40b, Prpf4b, Prpf6, Prpf8, Prps1l3,
Prpsap1, Prpsap2, Prr11, Prr12, Prr13, Prr14, Prr14l, Prr3, Prr36, Prr5l, Prrc2a, Prrc2b, Prrc2c, Prrg2, Prrg4, Prrt3, Prss16, Prss2, Prss23, Prss32, Prss36, Prss3b, Prss40, Prss41, Prss43,
Prss46, Prss50, Prss51, Prss53, Prss55, Prss57, Prtn3, Prune1, Prx, Prxl2a, Prxl2c, Psap, Psat1, Psd, Psd4, Psen1, Psen2, Psenen, Psg17, Psg26, Psip1, Pskh1, Psma1, Psma2, Psma3,
Psma4, Psma5, Psma6, Psma7, Psmb1, Psmb10, Psmb2, Psmb3, Psmb4, Psmb6, Psmb7, Psmb8, Psmb9, Psmc1, Psmc2, Psmc3, Psmc3ip, Psmc4, Psmc5, Psmc6, Psmd1, Psmd10, Psmd11, Psmd12, Psmd13,
Psmd14, Psmd2, Psmd3, Psmd4, Psmd5, Psmd6, Psmd7, Psmd8, Psmd9, Psme1, Psme2, Psme3, Psme3ip1, Psme4, Psmf1, Psmg1, Psmg2, Psmg3, Psmg4, Pspc1, Psph, Psrc1, Pstk, Pstpip1, Ptafr,
Ptbp1, Ptbp2, Ptbp3, Ptcd1, Ptcd2, Ptcd3, Ptch1, Ptch2, Ptdss1, Ptdss2, Pten, Ptger2, Ptger4, Ptges, Ptges2, Ptges3, Ptges3l, Ptgfr, Ptgfrn, Ptgir, Ptgr2, Ptgr3, Ptgs1, Ptgs2, Pth1r,
Ptk2, Ptk2b, Ptk7, Ptma, Ptms, Ptov1, Ptp4a1, Ptp4a2, Ptpa, Ptpdc1, Ptpn1, Ptpn11, Ptpn12, Ptpn14, Ptpn18, Ptpn2, Ptpn21, Ptpn22, Ptpn23, Ptpn3, Ptpn4, Ptpn5, Ptpn6, Ptpn7, Ptpn9,
Ptpra, Ptprc, Ptprcap, Ptprd, Ptprf, Ptprj, Ptpro, Ptprr, Ptprs, Ptprt, Ptpru, Ptprz1, Ptrh1, Ptrh2, Ptrhd1, Pts, Pttg1, Pttg1ip, Ptx3, Puf60, Pum1, Pum2, Pum3, Pura, Purb,
Purg, Pus1, Pus10, Pus3, Pus7, Pus7l, Pusl1, Pvalb, Pvr, Pwp1, Pwp2, Pwwp2a, Pwwp2b, Pwwp3a, Pxdc1, Pxdn, Pxk, Pxmp2, Pxmp4, Pxn, Pxylp1, Pycard, Pycr2, Pycr3, Pygb,
Pygl, Pygo2, Pym1, Pyroxd1, Pyroxd2, Pyurf, Qars1, Qdpr, Qki, Qng1, Qpctl, Qrich1, Qrsl1, Qser1, Qsox1, Qsox2, Qtgal, Qtman, Qtrt1, Qtrt2, R3hcc1, R3hcc1l, R3hdm1, R3hdm2, R3hdm4,
Rab10, Rab11a, Rab11b, Rab11fip1, Rab11fip2, Rab11fip3, Rab11fip4, Rab11fip5, Rab12, Rab13, Rab14, Rab15, Rab18, Rab19, Rab1a, Rab1b, Rab20, Rab21, Rab22a, Rab23, Rab24, Rab26, Rab27a, Rab28, Rab29,
Rab2a, Rab2b, Rab30, Rab31, Rab32, Rab33b, Rab34, Rab35, Rab37, Rab39a, Rab3a, Rab3d, Rab3gap1, Rab3gap2, Rab3il1, Rab3ip, Rab40c, Rab43, Rab4a, Rab4b, Rab5a, Rab5b, Rab5c, Rab5if, Rab6a,
Rab6b, Rab7, Rab7b, Rab8a, Rab8b, Rabac1, Rabep1, Rabep2, Rabepk, Rabgap1, Rabgap1l, Rabgef1, Rabggta, Rabggtb, Rabif, Rabl3, Rabl6, Rac1, Rac2, Rac3, Racgap1, Rack1, Rad1, Rad17, Rad18,
Rad21, Rad23a, Rad23b, Rad50, Rad51, Rad51ap1, Rad51b, Rad51c, Rad51d, Rad52, Rad54b, Rad54l, Rad54l2, Rad9a, Rad9b, Radil, Radx, Rae1, Raet1d, Raet1e, Raf1, Rai1, Rai14, Rala, Ralb,
Ralbp1, Ralgapa1, Ralgapa2, Ralgapb, Ralgds, Ralgps1, Ralgps2, Raly, Ramac, Ramacl, Ramp1, Ran, Ranbp1, Ranbp10, Ranbp17, Ranbp2, Ranbp3, Ranbp3l, Ranbp6, Ranbp9, Rangap1, Rap1a, Rap1b, Rap1gap, Rap1gds1,
Rap2a, Rap2c, Rapgef1, Rapgef2, Rapgef3, Rapgef4, Rapgef6, Raph1, Rapsn, Rara, Rarb, Rarg, Rars1, Rars2, Rasa1, Rasa2, Rasa3, Rasa4, Rasal1, Rasal2, Rasal3, Rasd1, Rasef, Rasgrf2, Rasgrp1,
Rasgrp2, Rasgrp3, Rasgrp4, Rasip1, Rasl11b, Rasl2-9, Rassf1, Rassf2, Rassf3, Rassf4, Rassf5, Rassf6, Rassf7, Rassf8, Raver1, Rb1, Rb1cc1, Rbak, Rbbp4, Rbbp5, Rbbp6, Rbbp7, Rbbp8, Rbbp8nl, Rbbp9,
Rbck1, Rbfa, Rbfox2, Rbis, Rbks, Rbl1, Rbl2, Rbm12, Rbm12b2, Rbm14, Rbm15, Rbm15b, Rbm17, Rbm18, Rbm19, Rbm20, Rbm22, Rbm24, Rbm25, Rbm26, Rbm27, Rbm28, Rbm3, Rbm33, Rbm34,
Rbm38, Rbm39, Rbm4, Rbm41, Rbm42, Rbm43, Rbm44, Rbm45, Rbm47, Rbm48, Rbm4b, Rbm5, Rbm6, Rbm7, Rbm8a, Rbms1, Rbms2, Rbmx, Rbmxl1, Rbpj, Rbpjl, Rbpms, Rbpms2, Rbsn, Rbx1,
Rc3h1, Rc3h2, Rcan1, Rcan2, Rcan3, Rcbtb1, Rcbtb2, Rcc1, Rcc1l, Rcc2, Rccd1, Rce1, Rchy1, Rcl1, Rcn1, Rcn2, Rcor1, Rcor2, Rcor3, Rcsd1, Rd3l, Rdh10, Rdh11, Rdh12, Rdh13,
Rdh14, Rdh5, Rdm1, Rdx, Recql, Recql4, Recql5, Reep3, Reep5, Reg3a, Reg3g, Rela, Relb, Relch, Rell1, Rell2, Reln, Relt, Ren1, Repin1, Reps1, Rer1, Rere, Resf1, Resp18,
Rest, Retreg1, Retreg2, Retreg3, Retsat, Rev1, Rev3l, Rex1bd, Rexo1, Rexo2, Rexo4, Rexo5, Rfc1, Rfc2, Rfc3, Rfc4, Rfc5, Rfesd, Rffl, Rfk, Rflna, Rflnb, Rft1, Rftn1, Rfwd3,
Rfx1, Rfx2, Rfx3, Rfx4, Rfx5, Rfx7, Rfxank, Rfxap, Rgcc, Rgl1, Rgl2, Rgl3, Rgmb, Rgp1, Rgs1, Rgs10, Rgs12, Rgs13, Rgs14, Rgs18, Rgs19, Rgs2, Rgs3, Rgs7, Rgs7bp,
Rgs9, Rgs9bp, Rgsl1, Rhag, Rhbdd1, Rhbdd2, Rhbdd3, Rhbdf1, Rhbdf2, Rhbdl1, Rhbdl3, Rhbg, Rhcg, Rhd, Rheb, Rhebl1, Rhno1, Rhoa, Rhob, Rhobtb1, Rhobtb2, Rhobtb3, Rhoc, Rhod, Rhof,
Rhog, Rhoh, Rhoq, Rhot1, Rhot2, Rhou, Rhpn2, Ribc1, Ric1, Ric8a, Ric8b, Rictor, Rida, Rif1, Rigi, Riiad1, Rilp, Rilpl1, Rilpl2, Rimkla, Rimklb, Rims3, Rin2, Rin3, Ring1,
Rinl, Rint1, Riok1, Riok2, Riok3, Riox1, Riox2, Ripk1, Ripk2, Ripk3, Ripor1, Ripor2, Ripor3, Rit1, Rita1, Rlf, Rlim, Rmc1, Rmdn1, Rmdn3, Rmi1, Rmi2, Rmnd1, Rmnd5a, Rmnd5b,
Rmp64, Rnase10, Rnase12, Rnase2a, Rnase4, Rnase6, Rnaseh1, Rnaseh2a, Rnaseh2b, Rnaseh2c, Rnasek, Rnasel, Rnaset2a, Rnaset2b, Rnd1, Rnd2, Rnd3, Rnf10, Rnf103, Rnf11, Rnf111, Rnf113a2, Rnf114, Rnf115, Rnf121,
Rnf122, Rnf123, Rnf126, Rnf13, Rnf130, Rnf135, Rnf139, Rnf14, Rnf141, Rnf144b, Rnf145, Rnf146, Rnf149, Rnf150, Rnf157, Rnf166, Rnf167, Rnf168, Rnf169, Rnf170, Rnf181, Rnf182, Rnf185, Rnf186, Rnf187,
Rnf19a, Rnf19b, Rnf2, Rnf20, Rnf207, Rnf212, Rnf213, Rnf214, Rnf215, Rnf216, Rnf220, Rnf24, Rnf25, Rnf26, Rnf31, Rnf32, Rnf34, Rnf38, Rnf4, Rnf40, Rnf41, Rnf43, Rnf44, Rnf5, Rnf6,
Rnf7, Rnf8, Rnft1, Rnft2, Rngtt, Rnh1, Rnls, Rnmt, Rnpc3, Rnpep, Rnpepl1, Rnps1, Ro60, Robo2, Robo3, Rock1, Rock2, Rogdi, Rom1, Romo1, Ropn1, Ropn1l, Rora, Rp2, Rp9,
Rpa1, Rpa3, Rpain, Rpap1, Rpap2, Rpap3, Rpe, Rpe65, Rpf1, Rpf2, Rpgrip1, Rpgrip1l, Rpia, Rpl10, Rpl10a, Rpl11, Rpl12, Rpl13, Rpl13a, Rpl14, Rpl15, Rpl17, Rpl18, Rpl18a, Rpl19,
Rpl21, Rpl22, Rpl22l1, Rpl23, Rpl23a, Rpl24, Rpl26, Rpl27, Rpl27a, Rpl28, Rpl29, Rpl3, Rpl30, Rpl31, Rpl32, Rpl34, Rpl35, Rpl35a, Rpl36, Rpl36a, Rpl37, Rpl37a, Rpl38, Rpl39, Rpl4,
Rpl41, Rpl5, Rpl6, Rpl7, Rpl7a, Rpl7l1, Rpl8, Rpl9, Rplp0, Rplp1, Rplp2, Rpn1, Rpn2, Rpp14, Rpp21, Rpp25l, Rpp30, Rpp38, Rpp40, Rprd1a, Rprd1b, Rprd2, Rps10, Rps11, Rps12,
Rps13, Rps14, Rps15, Rps15a, Rps16, Rps17, Rps18, Rps19, Rps19bp1, Rps2, Rps20, Rps21, Rps23, Rps23rg1, Rps24, Rps25, Rps26, Rps27, Rps27a, Rps27l, Rps28, Rps29, Rps3, Rps3a1, Rps4x,
Rps5, Rps6, Rps6ka1, Rps6ka2, Rps6ka3, Rps6ka4, Rps6ka5, Rps6kb1, Rps6kb2, Rps6kc1, Rps7, Rps8, Rps9, Rpsa, Rptor, Rpusd1, Rpusd2, Rpusd3, Rpusd4, Rrad, Rraga, Rragb, Rragc, Rragd, Rras,
Rrbp1, Rreb1, Rrm1, Rrm2, Rrm2b, Rrn3, Rrp1, Rrp12, Rrp15, Rrp1b, Rrp36, Rrp7a, Rrp8, Rrp9, Rrs1, Rs1, Rsad1, Rsad2, Rsbn1, Rsbn1l, Rsf1, Rsl1, Rsl1d1, Rsl24d1, Rsph3a,
Rsph3b, Rsph6a, Rsph9, Rspo1, Rspo4, Rspry1, Rsrc1, Rsrc2, Rsrp1, Rsu1, Rtca, Rtcb, Rtel1, Rtf1, Rtf2, Rtkn, Rtl5, Rtl8c, Rtn3, Rtn4, Rtn4ip1, Rtn4rl1, Rtp4, Rtraf, Rttn,
Rubcn, Rubcnl, Rufy1, Rufy2, Rufy3, Rufy4, Rundc1, Rundc3a, Runx2, Runx3, Rusc1, Rusc2, Rusf1, Ruvbl1, Ruvbl2, Rwdd1, Rwdd2a, Rwdd2b, Rwdd3, Rwdd4a, Rxfp2, Rxfp3, Rxra, Rxrb, Rxrg,
Rxylt1, Rybp, S100a1, S100a10, S100a11, S100a14, S100a2, S100a3, S100a4, S100a5, S100a6, S100a8, S100g, S100pbp, S1pr1, S1pr2, S1pr3, Saal1, Sac3d1, Sack1d, Sack1f, Sack1g, Sacm1l, Sacs, Sae1,
Safb, Safb2, Sag, Sall2, Samd1, Samd10, Samd13, Samd14, Samd15, Samd4, Samd8, Samd9l, Samhd1, Samm50, Samsn1, Samtor, Sanbr, Sap25, Sap30, Sap30bp, Sap30l, Sapcd2, Sar1a, Sar1b, Saraf,
Sardh, Sarm1, Sarnp, Sars1, Sars2, Sart1, Sart3, Sash1, Sash3, Sass6, Sat1, Sat2, Satb1, Satb2, Saxo2, Saxo6, Saysd1, Sbds, Sbf1, Sbf2, Sbk3, Sbno1, Sbno2, Sc5d, Scaf1,
Scaf11, Scaf4, Scaf8, Scai, Scamp1, Scamp2, Scamp3, Scamp4, Scand1, Scap, Scarb1, Scarb2, Scarf1, Scarf2, Sccpdh, Scd1, Scd2, Scd4, Scel, Scfd1, Scfd2, Scg5, Scgb1a1, Scgb1c1, Scgb2b24,
Scgn, Schip1, Scimp, Scin, Sclt1, Scly, Scmh1, Scml4, Scn1a, Scn2b, Scn3a, Scn3b, Scn4a, Scn5a, Scn8a, Scnm1, Scnn1a, Sco1, Sco2, Scoc, Scp2, Scpep1, Scrg1, Scrib, Scrn2,
Scrn3, Scrt2, Scube3, Scx, Scyl1, Scyl2, Scyl3, Sdad1, Sdc1, Sdc2, Sdc3, Sdc4, Sdcbp, Sdcbp2, Sdccag8, Sde2, Sdf2, Sdf2l1, Sdf4, Sdha, Sdhaf2, Sdhaf3, Sdhaf4, Sdhb, Sdhc,
Sdhd, Sdk1, Sdk2, Sdr39u1, Sdr42e1, Sec11a, Sec11c, Sec13, Sec14l1, Sec14l2, Sec14l5, Sec16a, Sec16b, Sec22a, Sec22b, Sec22c, Sec23a, Sec23b, Sec23ip, Sec24a, Sec24b, Sec24c, Sec24d, Sec31a, Sec61a1,
Sec61a2, Sec61b, Sec61g, Sec62, Sec63, Secisbp2, Sectm1b, Seh1l, Sel1l, Selenbp1, Selenbp2, Selenof, Selenoh, Selenoi, Selenok, Selenom, Selenoo, Selenop, Selenos, Selenot, Selenov, Selenow, Sell, Selplg, Sem1,
Sema3b, Sema3e, Sema3f, Sema4a, Sema4b, Sema4c, Sema4d, Sema5b, Sema6a, Sema6b, Sema6c, Sema6d, Sema7a, Senp1, Senp2, Senp3, Senp5, Senp6, Senp7, Senp8, Sephs1, Sephs2, Sepsecs, Septin1, Septin10,
Septin11, Septin14, Septin2, Septin3, Septin4, Septin6, Septin7, Septin9, Serac1, Serbp1, Serf1, Serf2, Sergef, Serhl, Serinc1, Serinc3, Serinc4, Serinc5, Serp1, Serpina10, Serpina3f, Serpina3g, Serpina3j, Serpinb10, Serpinb12,
Serpinb1a, Serpinb2, Serpinb3b, Serpinb6a, Serpinb6b, Serpinb6c, Serpinb6d, Serpinb9, Serpinc1, Serpine1, Serpine2, Serpine3, Serpinf1, Serpini1, Sertad1, Sertad2, Sertad3, Sertad4, Sertm1, Sesn1, Sesn2, Sesn3, Sestd1, Set, Setbp1
